Organism: Homo sapiens
Source: Alliance of Genome Resources disease annotations
Evidence codes: IAGP association of genotype and phenotype

Associated genes (1):
- NEK9 (NIMA related kinase 9): implicated, IAGP

Disease: lethal congenital contracture syndrome 10
A lethal congenital contracture syndrome characterized by fetal akinesia, multiple contractures, shortening of upper and lower limbs, and narrow chest and thorax that has material basis in homozygous mutation in the NEK9 gene on chromosome 14q24.
Identifier: DOID:0061266
Synonyms: LCCS10; NEK9-RELATED LETHAL SKELETAL DYSPLASIA
Parent terms: is a lethal congenital contracture syndrome
